Organism: Caenorhabditis elegans
Source: WormEnrichr library Phenotypes WormBase 2018
Set type: genes associated with a phenotype

Genes (15):
- apl-1 (Amyloid-beta-like protein)
- hnd-1 (Hand transcription factor 1)
- mab-20 (Semaphorin-2A)
- nob-1 (Homeobox protein nob-1)
- nob-3
- pal-1 (Homeobox protein pal-1)
- php-3 (Homeobox protein php-3)
- skr-10 (Skp1-related protein)
- skr-7 (Skp1-related protein)
- skr-8 (Skp1-related protein)
- skr-9 (Skp1-related protein)
- tbx-8 (T-box transcription factor tbx-8)
- ubc-12 (NEDD8-conjugating enzyme ubc-12)
- utx-1 (JmjC domain-containing protein)
- vab-23 (C4H2-type domain-containing protein)

Gene list: posterior body morphology variant WBPhenotype:0000793
